PHENTHOATE CTD 00000434
Homo sapiens, Enrichr library DSigDB

Set type: genes related to a drug: targets, kinase assay hits, perturbation signatures and literature links
Resource: http://tanlab.ucdenver.edu/DSigDB/DSigDBv1.0/

Genes (11):
- CYP2A6 (cytochrome P450 family 2 subfamily A member 6)
- ESR1 (estrogen receptor 1)
- CYP2E1 (cytochrome P450 family 2 subfamily E member 1)
- CYP2C9 (cytochrome P450 family 2 subfamily C member 9)
- CYP3A4 (cytochrome P450 family 3 subfamily A member 4)
- CYP2B6 (cytochrome P450 family 2 subfamily B member 6)
- CYP1A2 (cytochrome P450 family 1 subfamily A member 2)
- NR1I2 (nuclear receptor subfamily 1 group I member 2)
- AHR (aryl hydrocarbon receptor)
- NR1I3 (nuclear receptor subfamily 1 group I member 3)
- VDR (vitamin D receptor)
